Organism: Pseudomonas aeruginosa PAO1
Source: Gene Ontology annotations
Aspect: molecular function
Evidence codes: IEA electronic annotation

Genes annotated directly (1):
- PA3626: enables, IEA

GO term: tRNA pseudouridine(13) synthase activity
Catalysis of the reaction: uridine(13) in tRNA = pseudouridine(13) in tRNA.
Identifier: GO:0160150
Parent terms: is a tRNA pseudouridine synthase activity
